# CASP8AP2

Organism: Homo sapiens
Source: Harmonizome dataset Pathway Commons Protein-Protein Interactions
Set type: interacting protein
Association: protein-protein associations from low-throughput or high-throughput protein-protein interaction data
Measurement: association by data aggregation

caspase 8 associated protein 2. This protein is highly similar to FLASH, a mouse apoptotic protein identified by its interaction with the death-effector domain (DED) of caspase 8. Studies of FLASH protein suggested that this protein may be a component of the death-inducing signaling complex that includes Fas receptor, Fas-binding adapter FADD, and caspase 8, and plays a regulatory role in Fas-mediated apoptosis. Alternative splicing results in multiple transcript variants encoding the same protein.[provided by RefSeq, Nov 2008] (NCBI Entrez Gene Database, 9994)

Genes (23):
BNIP3L CALM1 CASP10 CASP8 CREM CTBP2 E2F1 FADD FAS GLUL MAX PIAS1 PML SP100 SREBF2 SUMO1 SUMO2 TAF1 TP73 TRAF2 TRIM21 UBC UBE2I

Link: http://www.ncbi.nlm.nih.gov/gene/9994
